Organism: Candida albicans SC5314
Source: Gene Ontology annotations
Aspect: biological process
Evidence codes: IEA electronic annotation

Genes annotated directly (1):
- CAALFM_C208060WA (uncharacterized protein): acts upstream of or within, IEA

GO term: intermembrane phospholipid transfer
The transport of phospholipids between membranes in which a phospholipid molecule is transported through an aqueous phase from the outer leaflet of a donor membrane to the outer leaflet of an acceptor membrane.
Identifier: GO:0120010
Parent terms: is a phospholipid transport; is a intermembrane lipid transfer
